Organism: Caenorhabditis elegans
Source: WormEnrichr library GO Molecular Function GeneRIF Predicted zscore
Set type: genes predicted for the term from their co-expression with genes already linked to it

Genes (200):
act-2, ani-1, apc-1, apr-1, athp-1, athp-2, B0511.12, bltp-2, brf-1, C08F8.3, C16C8.12, C18F10.7, C28A5.1, C32D5.10, C49F5.6, C50B6.3, C50E3.5, C50F2.2, cbd-1, cdc-25.1, cdt-2, cfp-1, chin-1, citk-2, cku-70,
clk-2, cpb-3, cpg-1, crml-1, cye-1, cyk-4, czw-1, D1044.6, deps-1, dna-2, dnsn-1, dock-11, dog-1, drp-1, dscc-1, duo-1, duo-3, ect-2, efa-6, egg-3, ergo-1, F23D12.2, F26F2.7, F26G1.1, F31F6.2,
F33E11.3, F46B6.5, F55A12.5, fsn-1, gla-3, gld-3, gld-4, gldr-2, glh-3, glp-1, gon-14, gon-4, gsox-1, H04D03.2, hcp-1, hcp-4, him-1, him-17, hira-1, hop-1, hrde-1, hsr-9, icp-1, ifet-1, ima-1,
ima-2, imb-2, ints-2, ints-7, isw-1, K09E3.7, K12D12.5, kin-4, klp-19, lag-1, lem-4, let-99, lex-1, lin-54, lotr-1, mask-1, mcm-10, mcm-2, meg-1, meg-2, meg-4, memi-1, mes-1, mes-4, mex-1,
mex-5, mex-6, mip-2, mre-11, msh-6, mut-7, nasp-2, nefr-1, nemp-1, nfi-1, nmy-2, nos-1, nos-3, npp-10, npp-14, npp-21, npp-3, npp-6, npp-7, npp-8, npp-9, ntl-2.2, oops-1, orc-1, orc-4,
par-3, pgap-1, picc-1, pig-1, plk-1, pold-1, pole-1, pqn-59, puf-5, puf-6, pup-2, R05H10.3, R06C7.2, R119.1, R11D1.1, rad-51, rad-54.L, rcor-1, rev-3, rga-3, rict-1, rmh-1, rnp-8, rod-1, rpn-2,
samp-1, sas-1, scc-1, scc-3, sep-1, sin-3, sinh-1, smc-4, smc-6, smgl-2, snpc-4, spn-4, spr-5, spt-16, sqv-5, srgp-1, sumv-1, sun-1, sup-17, sur-2, T07C4.3, T24D1.2, tbc-2, tbc-20, tbcd-1,
tim-1, tlk-1, trcs-2, uba-1, ubr-5, ulp-2, usip-1, W06B4.1, wago-1, wdr-5.3, wee-1.3, xpf-1, xpo-1, Y119C1A.1, Y48G1C.8, Y56A3A.16, Y57A10A.1, Y57A10A.31, Y59A8B.21, ythc-2, zen-4, zif-1, ztf-20, zwl-1, zyg-9

Set: proteasome binding (GO:0070628)
